Organism: Homo sapiens
Source: Rat Genome Database disease ontology annotations
Evidence codes: IAGP association of genotype and phenotype; ISO sequence orthology

Genes annotated directly (55):
- NLGN4X (neuroligin 4 X-linked): IAGP from ClinVar PMID:25741868
- ANKRD26 (ankyrin repeat domain 26): IAGP from ClinVar PMID:28492532
- COL1A2 (collagen type I alpha 2 chain): IAGP from ClinVar PMID:12362985
- SLC2A1 (solute carrier family 2 member 1): IAGP from ClinVar PMID:25741868
- ZAP70 (zeta chain of T cell receptor associated protein kinase 70): IAGP from ClinVar PMID:25741868
- MECP2 (methyl-CpG binding protein 2): IAGP from ClinVar PMID:28186668
- NPR2 (natriuretic peptide receptor 2): IAGP from ClinVar PMID:28492532
- TSC2 (TSC complex subunit 2): IAGP from ClinVar PMID:25741868
- VWF (von Willebrand factor): IAGP from ClinVar PMID:10777573; IAGP from ClinVar PMID:16985174; IAGP from ClinVar PMID:19372260
- MSH6 (mutS homolog 6): IAGP from ClinVar PMID:25741868
- AP3D1 (adaptor related protein complex 3 subunit delta 1): IAGP from ClinVar PMID:28492532
- SCN10A (sodium voltage-gated channel alpha subunit 10): IAGP from ClinVar PMID:28492532
- GAA (alpha glucosidase): IAGP from ClinVar PMID:18414213
- F10 (coagulation factor X): IAGP from ClinVar PMID:25741868
- IKZF1 (IKAROS family zinc finger 1): IAGP from ClinVar PMID:25741868
- LTBP2 (latent transforming growth factor beta binding protein 2): IAGP from ClinVar PMID:28492532
- ACVRL1 (activin A receptor like type 1): IAGP from ClinVar PMID:10767348; IAGP from ClinVar PMID:11484689
- TNFRSF1A (TNF receptor superfamily member 1A): IAGP from ClinVar PMID:28492532
- TSPEAR (thrombospondin type laminin G domain and EAR repeats): IAGP from ClinVar PMID:22678063
- BRAF (B-Raf proto-oncogene, serine/threonine kinase): IAGP from ClinVar PMID:17704260
- CHEK2 (checkpoint kinase 2): IAGP from ClinVar PMID:10617473
- WDR45 (WD repeat domain 45): IAGP from ClinVar PMID:23176820
- RPGRIP1L (RPGRIP1 like): IAGP from ClinVar PMID:28492532
- RFXANK (regulatory factor X associated ankyrin containing protein): IAGP from ClinVar PMID:28492532
- SIAE (sialic acid acetylesterase): IAGP from ClinVar PMID:17576681
- TRPV4 (transient receptor potential cation channel subfamily V member 4): IAGP from ClinVar PMID:28492532
- SCN4A (sodium voltage-gated channel alpha subunit 4): IAGP from ClinVar PMID:1310898
- COL2A1 (collagen type II alpha 1 chain): IAGP from ClinVar PMID:28492532
- PIK3CA (phosphatidylinositol-4,5-bisphosphate 3-kinase catalytic subunit alpha): IAGP from ClinVar PMID:18829572
- ENG (endoglin): IAGP from ClinVar PMID:25741868; ISO PMID:10562296
- DSP (desmoplakin): IAGP from ClinVar PMID:25741868
- PEPD (peptidase D): IAGP from ClinVar PMID:12384772
- MT-TP (mitochondrially encoded tRNA proline): IAGP from ClinVar PMID:31965079
- COL12A1 (collagen type XII alpha 1 chain): IAGP from ClinVar PMID:28492532
- DNAH11 (dynein axonemal heavy chain 11): IAGP from ClinVar PMID:25741868
- GARS1 (glycyl-tRNA synthetase 1): IAGP from ClinVar PMID:28492532
- SMARCA5 (SNF2 related chromatin remodeling ATPase 5): IAGP from ClinVar PMID:25741868
- HBB (hemoglobin subunit beta): IAGP from ClinVar PMID:15181845
- SLC39A13 (solute carrier family 39 member 13): IAGP from ClinVar PMID:28492532
- ITGA2B (integrin subunit alpha 2b): IAGP from ClinVar PMID:19691478
- EPHB4 (EPH receptor B4): IAGP from ClinVar PMID:25741868
- MYLK (myosin light chain kinase): IAGP from ClinVar PMID:25741868
- SPOP (speckle type BTB/POZ protein): IAGP from ClinVar PMID:25741868
- GSTT1 (glutathione S-transferase theta 1): susceptibility, IAGP PMID:18066575
- FLI1 (Fli-1 proto-oncogene, ETS transcription factor): IAGP from ClinVar PMID:25741868
- F8 (coagulation factor VIII): IAGP from ClinVar PMID:1908096; IAGP from ClinVar PMID:21910785
- WDR19 (WD repeat domain 19): IAGP from ClinVar PMID:23683095
- MRTFA (myocardin related transcription factor A): IAGP from ClinVar PMID:28492532
- COL4A1 (collagen type IV alpha 1 chain): IAGP from ClinVar PMID:17078022
- PRKAR1A (protein kinase cAMP-dependent type I regulatory subunit alpha): IAGP from ClinVar PMID:25741868
- LZTS1 (leucine zipper tumor suppressor 1): IAGP from ClinVar PMID:28492532
- MFN2 (mitofusin 2): IAGP from ClinVar PMID:28492532
- CDC42 (cell division cycle 42): IAGP from ClinVar PMID:25741868
- ELMO2 (engulfment and cell motility 2): IAGP from ClinVar PMID:25741868
- ACTA2 (actin alpha 2, smooth muscle): IAGP from ClinVar PMID:25741868

Genes annotated directly: IAGP from ClinVar (8):
- DDX3X (DEAD-box helicase 3 X-linked)
- ASH1L (ASH1 like histone lysine methyltransferase)
- NPRL3 (NPR3 like, GATOR1 complex subunit)
- SYNGAP1 (synaptic Ras GTPase activating protein 1)
- NBEAL2 (neurobeachin like 2)
- OXA1L (OXA1L mitochondrial inner membrane insertase)
- INTS1 (integrator complex subunit 1)
- HNRNPU (heterogeneous nuclear ribonucleoprotein U)

Disease: Epistaxis
Bleeding from the nose.
Identifier: DOID:9008421
Synonyms: Nasal Bleeding; Nasal Bleedings; Nose Bleed; Nosebleed; Nose Bleeds
Parent terms: is a nose disease; is a Hemorrhage
